FOXO3 (forkhead box O3)
Homo sapiens, ChEA3 tissue library, fibroblast

Content: genes co-expressed with the factor in samples of this tissue

Co-expressed genes (300):
LAMA4, FAT4, SPTBN1, WDFY3, GASK1B, BLTP1, ARHGEF12, SBF1, GAS7, SBF2, TBCEL, PDE4DIP, HERC1, KIAA0513, BIRC6, PIK3R1, SYNE1, MYCBP2, AKAP11, CRY2, THRA, HR, PKD1, HECTD1, PBX1,
VPS13D, PDZRN3, ZBTB4, RPS6KA2, HIPK3, SMARCA2, PSD3, UTRN, AFF4, SPTAN1, HIVEP2, ANK2, EFR3A, PDGFRA, DDR2, NBL1, SMCR8, COL3A1, RORA, MAN1A1, WDR82, ALKBH5, GIGYF2, FOXK1, KIDINS220,
LAMA2, EXOC4, NRXN2, SIK3, ROBO1, NBAS, SLC23A2, MIA3, ZSWIM8, MYO1B, AHR, UBR5, ASH1L, H6PD, FAM168A, ITPR1, KLF9, DYNC1H1, JAK1, TBC1D9, ZZEF1, CDK13, FAT1, KBTBD11, FOSL2,
NOTCH2, RAD23B, TRPS1, JUN, TMOD2, KDM5C, NRSN1, ZNF609, IRS1, RP11-958N24.1, HECTD4, CHST11, RLF, LPIN2, CH17-472G23.4, VPS13C, ATP9A, IL1R1, ADD1, MTMR3, RALGAPA1, MED13, KRTAP5-2, RLIM, CEBPD,
NCOA1, SIK2, EVL, PCNX1, APC, REV3L, DCLK1, ARHGAP35, SPG11, ZHX3, RC3H2, ARHGAP5, PPP1R9B, RUFY3, CDC42BPB, MPDZ, MAP3K10, ATF4, SCAF8, LRP3, ANKRD17, CEP85L, ZMYND11, CLASP1, PTPRM,
KIF1B, APBB1, SNX19, FAM168B, ADAMTS2, PDE7B, ATRN, IRS2, PITPNM1, PAFAH1B1, ANKRD11, TAOK1, SECISBP2L, MLLT6, RABEP1, RP11-1212A22.1, MED13L, ARHGEF11, INSYN1, NBR1, LNPEP, TLN2, COL5A2, DUSP26, ZFYVE9,
TCF20, VDR, NID1, ZDBF2, CPD, IRF2BP1, BCL2L1, SH3PXD2B, ZSCAN18, CLTC, DUSP8, RXRA, HDLBP, ITGAV, LRP1, RRAGD, SPIRE1, GBF1, TGFBR2, ARHGAP21, DICER1, MPRIP, VGLL3, FKBP8, KANK2,
NCAM2, ABL1, KMT2A, TMCC1, SLFN5, FEM1B, HSPG2, TNRC18, FZD1, ABHD2, XPR1, DDX6, BTAF1, ARHGAP20, BMF, KHNYN, RBL2, LNX1, UBR4, PIP4K2B, RARB, ATG2B, THBS2, PKD1P1, PEAK1,
TSHZ2, SETD7, BTBD1, TTBK1, BRAF, TET2, IL6ST, SH3D19, RABGAP1, PRSS12, MARF1, VEGFA, HLF, EVC, MAOA, PCSK1N, DENND5A, ZBTB7B, PER1, KIF5C, HIF1A, KMT2C, HMCN1, RNF169, GAS1,
ZFAT, BRINP1, MTURN, ATP11B, VSTM2L, CEP350, SETX, AMBRA1, CLCN4, ZBTB47, NACC2, HIC1, SESN3, LSAMP, DLX1, PLEKHH3, SNAP25, ZFR, AOX1, KIRREL1, SBNO2, SYT11, PRICKLE2, GTPBP1, ZFP91,
AMOTL1, ARHGAP12, TANC1, PPP1R37, LAMB1, PTPRS, OGFRL1, RUSC2, CHD8, SPAG9, NRIP1, PDE4D, DST, MACF1, FBN1, NUMA1, ZKSCAN1, KIF26B, USP48, UBC, PPP1R12B, TRIP12, TMTC2, HLA-A, DDX24,
CDK14, CHD4, FBXW11, WAC, MEGF8, SMARCC2, UBE3C, BCL6, ADGRB2, AP1G1, CREG1, ATM, FUBP3, AP3D1, IGF1, EGLN1, PNRC1, RALGAPB, CAMSAP2, KLF12, HIPK1, LAMC1, COPA, PLXNA4, SLC8A1
